Organism: Homo sapiens
Source: DisGeNET, all sources
Class: Pathologic Function

Score 0.1 to 0.3 (16):
ABCC6, ATP7A, CAV1, FOS, PCNT, ENPP1, PPARG, FBLN5, AGPAT2, BSCL2, EFEMP2, ADA2, YY1AP1, SLC2A10, ARL6IP6, CAVIN1

Disease: Stricture of artery
UMLS: C0038449
